Organism: Homo sapiens
Source: Rat Genome Database disease ontology annotations
Evidence codes: EXP inferred from experiment; IAGP association of genotype and phenotype; ISS sequence or structural similarity

Genes annotated directly (1):
- ERCC2 (ERCC excision repair 2, TFIIH core complex helicase subunit): EXP from CTD; IAGP from ClinVar; IAGP from OMIM; 21 more

Disease: xeroderma pigmentosum group D
A xeroderma pigmentosum that has material basis in homozygous or compound heterozygous mutation in the excision repair gene ERCC2 on chromosome 19q13.
Identifier: DOID:0110845
Synonyms: xeroderma pigmentosum IV; xeroderma pigmentosum VIII; XP4; XP8; XPD; XPDC
Parent terms: is a xeroderma pigmentosum
